Organism: Homo sapiens
Source: miEAA, MNDR precursor

microRNAs (6):
hsa-let-7c hsa-let-7i hsa-let-7d hsa-let-7b hsa-let-7e hsa-let-7g

microRNA set: Embryonal cancer
